Organism: Xenopus tropicalis
Source: Gene Ontology annotations
Aspect: molecular function
Evidence codes: IBA biological aspect of ancestor

Genes annotated directly: enables, IBA (7):
cavin2, nell1, nell2, pick1, rack1, sqstm1, ywhag

GO term: protein kinase C binding
Binding to protein kinase C.
Identifier: GO:0005080
Synonyms: PKC alpha binding; PKC binding; PKC delta binding; PKC eta binding
Parent terms: is a protein kinase binding
